GO term: N-sulfoglucosamine-3-sulfatase activity
Species: Rattus norvegicus
Database: Gene Ontology annotations
Description: Catalysis of the hydrolysis of the 3-sulfate groups of the N-sulfo-D-glucosamine 3-O-sulfate units of heparin.
Identifier: GO:0033889
Parent terms: is a sulfuric ester hydrolase activity
Aspect: molecular function
Evidence codes: IEA electronic annotation; ISO sequence orthology; ISS sequence or structural similarity

Genes annotated directly (1):
- Arsg (arylsulfatase G): enables, IEA; ISS; ISO
